Leishmaniasis
Homo sapiens, miEAA, miRPathDB KEGG mature

microRNAs (18):
hsa-miR-155-5p, hsa-miR-199a-3p, hsa-miR-15b-5p, hsa-miR-422a, hsa-miR-6841-5p, hsa-miR-139-5p, hsa-miR-146b-5p, hsa-miR-29b-3p, hsa-miR-503-3p, hsa-miR-668-3p, hsa-miR-146a-5p, hsa-miR-633, hsa-miR-143-3p, hsa-miR-21-5p, hsa-miR-550a-3p, hsa-miR-125a-5p, hsa-miR-106a-5p, hsa-miR-9-3p
